Organism: Danio rerio
Source: FishEnrichr library Phenotype GeneRIF Predicted zscore
Set type: genes predicted for the term from their co-expression with genes already linked to it

Genes (99):
rbpja cdc6 stm her7 vrtn tbxta sass6 aurkb vox vangl2 etv4 rbmx cdk2 pou5f3 hcfc1a bmp2b foxa3 elavl1a amotl2a ncapd2 rad21a eve1 cyp11a1.1 ihhb pwp2h
snu13b ryk slc2a10 hdac1 sall4 ror2 arf1 smo wnt11 nucleolin gbx1 her1 top2a fzd7b sox11b lft1 ruvbl2 pak4 gspt1l rasl11b prmt6 selenoh smarca4a ctnna1 tdgf1
ctcf plk1 ddx39ab wdr43 nusap1 chd7 esco2 cdt1 ezh2 mespbb dkc1 dld racgap1 ssrp1a uhrf1 rac1a ajuba rarab hmmr ccnd1 hells fgfr1a entpd5a cdc25b id1
slc43a1a akap12b shhb aspm cdh1 bms1 aurka tnpo2a ttk egf apela snai1a ddx27 mych dvl2 sae1 tp53 fbl yap1 metap2b dtl gpc4 pard6gb ncaph

Gene set: floor plate development
